Organism: Schizosaccharomyces pombe
Source: Gene Ontology annotations
Aspect: biological process
Evidence codes: IMP mutant phenotype

Genes annotated directly (1):
- pub1 (HECT-type ubiquitin-protein ligase E3 Pub1): involved in, IMP (happens during response to ammonium ion) PMID:10467003

GO term: negative regulation of L-leucine import across plasma membrane
Any process that stops, prevents or reduces the frequency, rate or extent of L-leucine import across plasma membrane.
Identifier: GO:1905533
Synonyms: down regulation of L-leucine import into cell; down-regulation of L-leucine import into cell; downregulation of L-leucine import into cell; negative regulation of L-leucine import into cell
Parent terms: is a negative regulation of organic acid transport; is a negative regulation of transmembrane transport; is a negative regulation of amino acid transport; is a regulation of L-leucine import across plasma membrane
Regulates: negatively regulates L-leucine import across plasma membrane
